Organism: Sus scrofa
Source: Gene Ontology annotations
Aspect: biological process
Evidence codes: IEA electronic annotation

Genes annotated directly (1):
- CHRNB1 (cholinergic receptor nicotinic beta 1 subunit): involved in, IEA

Further genes annotated to more specific terms (10):
NLGN3, LHFPL4, CDH2, SHISA7, NLGN1, FNTA, GPHN, MUSK, LRP4, LRRC4

GO term: postsynaptic membrane organization
A process which results in the assembly, arrangement of constituent parts, or disassembly of a postsynaptic membrane, the specialized area of membrane facing the presynaptic membrane on the tip of the nerve ending and separated from it by a minute cleft (the synaptic cleft).
Identifier: GO:0001941
Synonyms: post-synaptic membrane organization; postsynaptic membrane organisation
Parent terms: is a membrane organization; part of postsynapse organization
Child terms with annotated genes: skeletal muscle acetylcholine-gated channel clustering (3); postsynaptic membrane assembly (4); gamma-aminobutyric acid receptor clustering (3); AMPA glutamate receptor clustering (1); NMDA glutamate receptor clustering (1); postsynaptic density protein 95 clustering (2)
